prechordal plate
Mus musculus, Alliance of Genome Resources curated wild-type expression

Identifier: EMAPA:37990
Parent terms: part of prechordal mesoderm
Aspect: anatomical structure

Genes expressed here (6):
- Chrd (chordin): (TS11, RNA in situ) PMID:12397106; (TS12, RNA in situ) PMID:12397106
- Nog (noggin): (TS12, RNA in situ) PMID:12397106; (TS11, RNA in situ) PMID:12397106
- Gsc (goosecoid homeobox): (TS11, RNA in situ) PMID:16564040; (TS11, RNA in situ) PMID:12397106; 2 more
- Shh (sonic hedgehog signaling molecule): (TS12, RNA in situ) PMID:24801048; (TS12, RNA in situ) PMID:12397106; 1 more
- Foxa2 (forkhead box A2): (TS11, knock-in reporter) PMID:8069910; (TS11, immunohistochemistry) PMID:9493826; 1 more
- Bmp7 (bone morphogenetic protein 7): (TS11, RNA in situ) PMID:12397106
